Organism: Gallus gallus
Source: Gene Ontology annotations
Aspect: cellular component
Evidence codes: IBA biological aspect of ancestor; IEA electronic annotation; ISS sequence or structural similarity

Genes annotated directly (2):
- SEC31A (SEC31 homolog A, COPII coat complex component): located in, IEA; ISS
- SURF4 (surfeit 4): is active in, IEA

Genes annotated directly: located in, IEA (7):
ECPAS, KLHL12, PCSK9, SEC23A, VANGL2, YIPF5, YIPF6

Genes annotated directly: is active in, IBA (14):
- DDHD2 (DDHD domain containing 2)
- ERGIC1 (endoplasmic reticulum-golgi intermediate compartment 1)
- ERGIC2 (ERGIC and golgi 2)
- ERGIC3 (ERGIC and golgi 3)
- LMAN2 (lectin, mannose binding 2)
- LMAN2L (lectin, mannose binding 2 like)
- SEC23IP (SEC23 interacting protein)
- TMED10 (transmembrane p24 trafficking protein 10)
- TMED11 (transmembrane emp24 protein transport domain containing 11)
- TMED2 (transmembrane p24 trafficking protein 2)
- TMED3 (transmembrane p24 trafficking protein 3)
- TMED6 (transmembrane p24 trafficking protein 6)
- TMED7 (transmembrane p24 trafficking protein 7)
- YIF1B (Yip1 interacting factor homolog B, membrane trafficking protein)

Further genes annotated to more specific terms (22):
SLC30A5, USO1, SEC16B, SEC16A, SCAP, SREBF1, SEC24A, SEC31B, SEC23B, STX17, VTI1A, SEC24D, VTI1B, PDCD6, GOSR2, SAR1A, VMA21, SEC22B, SEC24B, SREBF2, SEC24C, PEF1

GO term: COPII-coated ER to Golgi transport vesicle
A vesicle with a coat formed of the COPII coat complex proteins. The COPII coat complex is formed by the Sec23p/Sec24p and the Sec13p/Sec31p heterodimers. COPII-associated vesicles transport proteins from the rough endoplasmic reticulum to the Golgi apparatus (anterograde transport).
Identifier: GO:0030134
Synonyms: COPII-associated ER to Golgi transport vesicle; COPII-associated vesicle; COPII-coated vesicle
Parent terms: is a coated vesicle
Child terms with annotated genes: ER to Golgi transport vesicle membrane (25)
